# VEGF ligand-receptor interactions

Organism: Homo sapiens
Source: Harmonizome dataset Reactome Pathways 2014
Set type: pathway

Genes (8):
FLT1 FLT4 KDR PGF VEGFA VEGFB VEGFC VEGFD

Link: http://www.reactome.org/PathwayBrowser/#/R-HSA-194313
